# abnormal vascular wound healing

Organism: Mus musculus
Source: Mouse Genome Informatics, Mammalian Phenotype annotations of single-gene genotypes

anomaly in the repair process of damaged blood vessels after injury

Genes whose perturbation gives this phenotype (60):
- Abhd2 (abhydrolase domain containing 2): Abhd2<Gt(pUHachi)8025Imeg>/Abhd2<Gt(pUHachi)8025Imeg> PMID:15721306
- Adamts7 (ADAM metallopeptidase with thrombospondin type 1 motif 7): Adamts7<tm1a(KOMP)Wtsi>/Adamts7<tm1a(KOMP)Wtsi> PMID:25712208
- Adipoq (adiponectin, C1Q and collagen domain containing): Adipoq<tm1Tka>/Adipoq<tm1Tka> PMID:12032136; Adipoq<tm1Ish>/Adipoq<tm1Ish> PMID:12138120
- Ager (advanced glycosylation end product-specific receptor): Ager<tm1.1Arnd>/Ager<tm1.1Arnd> PMID:12671045
- Apex1 (apurinic/apyrimidinic endonuclease 1): Apex1<tm1Cur>/Apex1<+> PMID:16936011
- Apoa1 (apolipoprotein A-I): Apoa1<tm1Unc>/Apoa1<tm1Unc> PMID:16339487
- Cav1 (caveolin 1, caveolae protein): Cav1<tm1Mls>/Cav1<tm1Mls> PMID:15222744
- Ccn3 (cellular communication network factor 3): Ccn3<tm1Hko>/Ccn3<tm1Hko> PMID:20139355
- Ccr2 (C-C motif chemokine receptor 2): Ccr2<tm1Ifc>/Ccr2<tm1Ifc> PMID:12065319
- Ceacam1 (CEA cell adhesion molecule 1): Ceacam1<tm1Geno>/Ceacam1<tm1Geno> PMID:22962327
- Comp (cartilage oligomeric matrix protein): Comp<tm1Aol>/Comp<tm1Aol> PMID:25712208
- Csrp1 (cysteine and glycine-rich protein 1): Csrp1<tm1Mbk>/Csrp1<tm1Mbk> PMID:20056913
- Csrp2 (cysteine and glycine-rich protein 2): Csrp2<tm1Sfy>/Csrp2<tm1Sfy> PMID:16269651; Csrp2<tm1Sfy>/Csrp2<tm1Sfy> PMID:20056913
- Cx3cr1 (C-X3-C motif chemokine receptor 1): Cx3cr1<tm1Litt>/Cx3cr1<tm1Litt> PMID:16809547
- Egr1 (early growth response 1): Egr1<tm1Jmi>/Egr1<tm1Jmi> PMID:10710348
- Eln (elastin): Eln<tm1Dyl>/Eln<+> PMID:15710889
- Esr1 (estrogen receptor 1 (alpha)): Esr1<tm1.1Pws>/Esr1<tm1.1Pws> PMID:20577047
- F2r (coagulation factor II thrombin receptor): F2r<tm1Pago>/F2r<tm1Pago> PMID:10591683
- F3 (coagulation factor III, tissue factor): F3<tm1.1Dwr>/F3<tm1.1Dwr> PMID:16020755
- Fbln5 (fibulin 5): Fbln5<tm1Eno>/Fbln5<tm1Eno> PMID:15710889
- Gja1 (gap junction protein, alpha 1): Gja1<tm3.1Clo>/Gja1<tm3.1Clo> PMID:22652908
- Hprt1 (hypoxanthine phosphoribosyltransferase 1): Hprt1<tm4(Tek-IGF1R)Geno>/Y PMID:22733797
- Ifi27 (interferon, alpha-inducible protein 27): Ifi27<tm1Npm>/Ifi27<tm1Npm> PMID:22427340
- Il1b (interleukin 1 beta): Il1b<tm1Yiw>/Il1b<tm1Yiw> PMID:16565512
- Il1r1 (interleukin 1 receptor, type I): Il1r1<tm1Imx>/Il1r1<tm1Imx> PMID:16565512
- Il1rn (interleukin 1 receptor antagonist): Il1rn<tm1Yiw>/Il1rn<tm1Yiw> PMID:12874179
- Irf1 (interferon regulatory factor 1): Irf1<tm1Mak>/Irf1<tm1Mak> PMID:12499398
- Irs1 (insulin receptor substrate 1): Irs1<tm1Tka>/Irs1<tm1Tka> PMID:12810606
- Irs2 (insulin receptor substrate 2): Irs2<tm1Tka>/Irs2<tm1Tka> PMID:12810606
- Klf5 (Kruppel-like transcription factor 5): Klf5<tm1Rng>/Klf5<+> PMID:12101409
- Lep (leptin): Lep<ob>/Lep<ob> PMID:17095713
- Lepr (leptin receptor): Lepr<tm1Mgmj>/Lepr<tm1Mgmj> PMID:17095713; Lepr<db>/Lepr<db> PMID:17095713
- Map3k1 (mitogen-activated protein kinase kinase kinase 1): Map3k1<tm1Glj>/Map3k1<tm1Glj> PMID:15795331
- Mir143 (microRNA 143): Mir143<tm1.1Eno>/Mir143<tm1.1Eno> PMID:19720868
- Mir145a (microRNA 145a): Mir145a<tm1Eno>/Mir145a<tm1Eno> PMID:19720868
- Mirc32: Mirc32<tm1.2Eno>/Mirc32<tm1.2Eno> PMID:19720868; Mirc32<tm1Thbr>/Mirc32<tm1Thbr> PMID:19690389
- Mmp11 (matrix metallopeptidase 11): Mmp11<tm1Mrio>/Mmp11<tm1Mrio> PMID:10591662
- Mmp9 (matrix metallopeptidase 9): Mmp9<tm1Tvu>/Mmp9<tm1Tvu> PMID:12411401
- Myh11 (myosin, heavy polypeptide 11, smooth muscle): Myh11<tm1.1Dmmz>/Myh11<tm1.1Dmmz> PMID:22511748
- Ncf1 (neutrophil cytosolic factor 1): Ncf1<tm1Shl>/Ncf1<tm1Shl> PMID:18779779
- Ngfr (nerve growth factor receptor (TNFR superfamily, member 16)): Ngfr<tm1Jae>/Ngfr<tm1Jae> PMID:12242267
- Nos1 (nitric oxide synthase 1, neuronal): Nos1<tm1Plh>/Nos1<tm1Plh> PMID:12397095
- Nos3 (nitric oxide synthase 3, endothelial cell): Nos3<tm1Plh>/Nos3<tm1Plh> PMID:9502763
- Pgr (progesterone receptor): Pgr<tm1Bwo>/Pgr<tm1Bwo> PMID:11518735
- Prkcb (protein kinase C, beta): Prkcb<tm1Tara>/Prkcb<tm1Tara> PMID:15662033
- Prmt2 (protein arginine N-methyltransferase 2): Prmt2<tm1Enbl>/Prmt2<tm1Enbl> PMID:16616919
- Rock1 (Rho-associated coiled-coil containing protein kinase 1): Rock1<tm1Liao>/Rock1<+> PMID:18414683
- Rras (RAS oncogene related): Rras<Gt(OST24882)Lex>/Rras<Gt(OST24882)Lex> PMID:16286923
- Scarb1 (scavenger receptor class B, member 1): Scarb1<tm1Kri>/Scarb1<tm1Kri> PMID:16339487
- Scpep1 (serine carboxypeptidase 1): Scpep1<tm1Jomm>/Scpep1<tm1Jomm> PMID:19574551
- Serpind1 (serine (or cysteine) peptidase inhibitor, clade D, member 1): Serpind1<tm1Moto>/Serpind1<+> PMID:17549254
- Smad3 (SMAD family member 3): Smad3<tm1Cxd>/Smad3<tm1Cxd> PMID:15790953
- Sorl1 (sortilin-related receptor, LDLR class A repeats-containing): Sorl1<tm1Bujo>/Sorl1<tm1Bujo> PMID:18618022
- Spp1 (secreted phosphoprotein 1): Spp1<tm1Blh>/Spp1<tm1Blh> PMID:12714436
- Stmn1 (stathmin 1): Stmn1<tm1Wed>/Stmn1<tm1Wed> PMID:19033656
- Tgfb1i1 (transforming growth factor beta 1 induced transcript 1): Tgfb1i1<tm1.1Knos>/Tgfb1i1<tm1.1Knos> PMID:20933520
- Tlr3 (toll-like receptor 3): Tlr3<tm1Flv>/Tlr3<tm1Flv> PMID:21220319
- Tlr4 (toll-like receptor 4): Tlr4<Lps-d>/Tlr4<Lps-d> PMID:14699006
- Uhmk1 (U2AF homology motif (UHM) kinase 1): Uhmk1<tm1Enbl>/Uhmk1<tm1Enbl> PMID:19033656
- Zeb1 (zinc finger E-box binding homeobox 1): Zeb1<tm2Yhi>/Zeb1<+> PMID:16824956

Identifier: MP:0004883
Synonyms: abnormal blood vessel healing
Parent terms: is a abnormal blood vessel physiology; is a abnormal wound healing
